Organism: Homo sapiens
Source: Enrichr library Jensen COMPARTMENTS
Set type: proteins located in a subcellular compartment
Resource: http://compartments.jensenlab.org/

Genes (22):
- BHLHE22 (basic helix-loop-helix family member e22)
- CISH (cytokine inducible SH2 containing protein)
- GBA1 (glucosylceramidase beta 1)
- HNF1A (HNF1 homeobox A)
- HRH1 (histamine receptor H1)
- ID1 (inhibitor of DNA binding 1)
- IL31 (interleukin 31)
- IL31RA (interleukin 31 receptor A)
- JAK1 (Janus kinase 1)
- JAK3 (Janus kinase 3)
- LIFR (LIF receptor subunit alpha)
- OSM (oncostatin M)
- OSMR (oncostatin M receptor)
- PDZD2 (PDZ domain containing 2)
- SETD2 (SET domain containing 2, histone lysine methyltransferase)
- SOCS3 (suppressor of cytokine signaling 3)
- TFPI2 (tissue factor pathway inhibitor 2)
- TGM2 (transglutaminase 2)
- TIMP1 (TIMP metallopeptidase inhibitor 1)
- TRIO (trio Rho guanine nucleotide exchange factor)
- TYK2 (tyrosine kinase 2)
- WWOX (WW domain containing oxidoreductase)

Gene list: oncostatin-M receptor complex
